GO term: zinc efflux transmembrane transporter activity
Species: Escherichia coli K-12
Database: Gene Ontology annotations
Description: Enables the transfer of a zinc ion or zinc ions from the inside of the cell to the outside of the cell across a membrane.
Identifier: GO:0022883
Synonyms: zinc efflux permease activity
Parent terms: is a zinc ion transmembrane transporter activity; is a monoatomic cation efflux transmembrane transporter activity
Aspect: molecular function
Evidence codes: IDA direct assay

Genes annotated directly (1):
- zntB (Zn(2(+)):H(+) symporter): enables, IDA PMID:12142406
